# positive regulation of protein localization to cell cortex

Organism: Drosophila melanogaster
Source: Gene Ontology annotations
Aspect: biological process
Evidence codes: IGI genetic interaction

Any process that activates or increases the frequency, rate or extent of protein localization to cell cortex.

Genes annotated directly (1):
- Lnk (Lnk): involved in, IGI with chico PMID:23590848

Identifier: GO:1904778
Synonyms: positive regulation of protein localisation to cell cortex; up regulation of protein localisation to cell cortex; up regulation of protein localization to cell cortex; up-regulation of protein localisation to cell cortex; up-regulation of protein localization to cell cortex; upregulation of protein localisation to cell cortex
Parent terms: is a positive regulation of protein localization to cell periphery; is a regulation of protein localization to cell cortex
Regulates: positively regulates protein localization to cell cortex
